Gene set: Emery-Dreifuss muscular dystrophy
Species: Homo sapiens
Database: Enrichr library Rare Diseases AutoRIF ARCHS4 Predictions
Set type: genes associated with a disease
Resource: https://amp.pharm.mssm.edu/geneshot/

Genes (200):
MYO18A, MLEC, COX6A2, CDC42BPB, SGCA, PRPF8, ERF, MYADML2, MAP4, SLC12A4, LRRC14B, SMTNL1, DHRS7C, NIBAN2, PGM1, U2AF2, USP19, AKT1S1, PKM, GTF3C1, SETD7, MAST2, MYPN, KLHL38, ANAPC2,
UPF1, USP13, SPEG, PERM1, BTBD1, DAPK3, SUPT6H, JPH2, PABPC4, MYH9, SHISA4, OBSCN, TEAD1, KIF13A, CNOT12, C10orf71, TRIP10, BAG6, MB, CKMT2, SLN, DAG1, WDR1, NCOR2, DLST,
STAC3, NFE2L1, UBE3C, NDST1, MAPKAP1, TNNT1, HUWE1, LRRC59, SCN4A, CORO6, INTS1, CACNA1S, ZDHHC5, CASQ1, GANAB, MYL3, MYOM3, BLTP2, ANKRD52, SRL, CMYA5, ABL1, CLUH, SYPL2, TLN1,
ZC3H7B, PTPA, GCN1, ALPK3, CLPTM1, TMEM63B, PDE4DIP, TRDN, CSRP3, NOP9, RBM24, MYOM2, AC013461.1, KDM5C, MYO1C, XIRP2, ICMT, CCAR2, SNTA1, ATP2A1, PEBP4, SDF4, PACSIN3, KLHL41, FAM120A,
CKM, SMYD1, SMG5, MFN2, SMCO1, LMOD2, GBF1, SYNM, DVL1, SLC39A7, FLNA, CA3, ACTN4, TCAP, SEPTIN9, UNC45B, PROB1, SEC61A1, CLIC5, SVIL, ARHGAP35, MYOM1, ESRRA, SGCG, SMTN,
CARM1, FLII, LMNA, HDLBP, PRRC2A, CHPF2, MYO18B, RAD23B, EIF4G1, TNNI2, YBX3, DES, HNRNPUL1, MAPKAPK2, TNNC1, EIF3B, MOGS, RAB35, ACTN2, SCAF1, LASP1, ATP2A2, MPRIP, PLXNB2, PYGM,
ILRUN, PGAM2, TPM2, NOMO1, GYS1, ENO3, LAMB2, MGAT4B, FITM1, HJV, TRIP12, INPPL1, ACO2, FYCO1, STYXL2, NACC1, OGDH, SLC41A1, EHBP1L1, HSPB7, KIF1C, ASB2, ZBTB47, HSPB6, TXLNB,
AKT1, SYNPO, DCAF6, TRIM54, ZNF865, NUCB1, PRKACA, LAMC1, IPO7, CTNNA1, PPP1R3C, PPP1R3A, SZRD1, TNNT3, MYOZ1, NRAP, SLC4A2, SMTNL2, CENPB, MYBPC1, NEURL4, TAOK2, LDB3, PHRF1, LDHD
